# GW7647

Organism: Homo sapiens
Source: Harmonizome dataset DGIdb Drug Targets 2026
Set type: drug
Association: protein-drug associations by data aggregation and curation
Measurement: association by data aggregation

Genes (29):
SIRT5, PPARA, RAPGEF4, PPARD, RXRA, PPARG, NFKB1, BLM, RGS4, MPHOSPH8, KAT2A, HIF1A, NR3C1, POLH, DRD1, CBX1, PLK1, USP1, POLI, ESR1, POLK, BAZ2B, HSD17B10, CYP2C9, KDM4A,
GMNN, VDR, EHMT2, CYP3A4

Link: https://dgidb.org/results?searchType=drug&searchTerms=GW7647
